Transcription factor: LHX4 (LIM homeobox 4)
Species: Homo sapiens
Database: ChEA3, GTEx co-expression library
Content: the 300 genes whose expression follows the factor's most closely across GTEx samples

Co-expressed genes (300):
ACBD6, TMEM260, AOAH-IT1, KCNH7, TAS2R40, KIAA0825, LINC01271, VIM-AS1, CLEC4E, CEACAM4, ZNF701, TLR8, GNAT2, HCG27, P2RY13, CIDEB, KBTBD7, ZNF230, AP5B1, FRAT1, LINC02288, PLXNC1, TLR5, PIK3CD-AS1, MAK,
NLRC4, TYW5, CYP1B1-AS1, ARSG, TREML2, AQP9, SLC31A2, IL18RAP, CYB5R4, OLAH, ZSWIM3, NCF4-AS1, ARL11, NFAM1, ABTB1, ARMH2, ST20, SLC22A4, SPATA1, LINC00593, CXCR2, LINC01270, NLRP12, DHRS13, SMAP2,
C16orf54, PEAK3, TLR1, SIRPB2, MKNK1-AS1, ZKSCAN7, TLR6, GCA, LINC01410, GPR141, RGS18, ZNF319, EVI2B, VSIR, CSF3R, PIRAT1, GEMIN7-AS1, ZNF780A, NME8, SELL, KCNE1, TPK1, ZBTB34, C3orf62, NAIP,
ZNF429, PTAFR, SMIM34, FPR1, MSL3, CCNJL, IL10RB, C5orf67, GLT1D1, RNASEL, SLC9A8, LINC02289, TLR8-AS1, FLT3, SLC12A9, FADD, CARD8-AS1, MAPK14, HAUS4, TNFRSF10C, NFE4, FCGR2A, NUDT5, REM2, CLEC4D,
ZNF763, RAB19, LINC01907, XPO6, ZNF557, BASP1-AS1, LINC00173, ZNF490, PPP1R3D, S1PR4, QTGAL, USP3, RASGRP4, TIRAP, ARHGDIB, IGSF6, KCNE3, GAPT, KLLN, FLOT2, NUDT16L2P, RPS6KA1, KIN, IFITM2, IL17RA,
CKLF, ZNF746, CLRN1-AS1, MMP25, TIPE2, ALPL, LINC00243, B9D2, FAM13A-AS1, HRH2, FPR2, CEP19, PFKFB4, UBR5-DT, ALOX5AP, CNEP1R1, VNN2, IL1R2, TRIM25, FUT7, TLR9, PIK3CG, DOK3, ASTE1, APOBEC3A,
FRAT2, ADGRE2, TOP3A, WRAP73, ICAM3, MYD88, SELPLG, ZNF396, RNF149, SRGN, H3-3A, MSRB1, LILRA2, CXCR1, XKR8, NMI, ALOX5, UBXN2B, ALPK1, CPPED1, PIGB, AIM2, CD53, STX3, CSF2RA,
MNDA, HCLS1, LINC00398, RPL32P3, NCF2, CWF19L1, FGR, SCLT1, CSF2RB, SLA, APAF1, SORL1, RBM15-AS1, FCGR1BP, TASL, LINC02285, ZBTB3, EFCAB8, ASB7, CRLF3, ASB16-AS1, PYGL, MCEMP1, IMPDH1, LIPN,
C5AR2, LINC00528, C14orf93, IL18R1, NAIF1, LCP1, INTS6-AS1, IRAK4, FAM157A, SWSAP1, ZNF417, VPS9D1-AS1, SIGLEC9, RGS19, ZNF222, LINC01948, A3GALT2, NSUN7, CTBS, LILRB3, SOWAHD, MXD3, ZNF354A, NRBF2, DYTN,
LAT2, RP2, HCK, LILRA5, OR10V2P, PELATON, FFAR3, PPM1M, FAM151B, PLBD1, NSUN3, ARHGAP27P1, C3orf86P, LINC02218, TBXAS1, ZDHHC18, C19orf38, DPEP2, MPPE1, COP1, RIPOR2, GTF2H2C, RMI1, PGS1, NCF4,
HYCC2, MIR635, SIRPB1, ARID3A, ZNF467, USP10, CATIP-AS1, MKNK1, SUPT20H, LILRA6, TRIM34, LINC01506, SH2D4B, NFE2, BIN2, AGTRAP, SHKBP1, USP15, GMFG, CCDC142, LY96, RARA-AS1, DCP2, CLEC12A, IRAK3,
CDC123, CLDN9, ALOX12-AS1, TMEM169, CLEC4A, CLEC4C, SPRY3, CR1, FCER1G, NHSL2, LIN7A, TSEN34, AREL1, KCNJ2, ZNF20, CASP5, ALG6, NUMB, INTS8, ZNF687, MED18, CYBC1, VCPKMT, TRIM27, TMPPE
